Organism: Rattus norvegicus
Source: Gene Ontology annotations
Aspect: biological process
Further genes annotated only to more specific terms: 1212
Evidence codes: NAS non-traceable author statement

Genes annotated directly (1):
- Rab14 (RAB14, member RAS oncogene family): involved in, NAS PMID:15004230

GO term: intracellular transport
The directed movement of substances within a cell.
Identifier: GO:0046907
Parent terms: is a transport; is a cellular localization; is a establishment of localization in cell
Child terms with annotated genes: mitochondrial transport (81); intracellular protein transport (517); endoplasmic reticulum to Golgi vesicle-mediated transport (110); vacuolar transport (166); nuclear migration (43); synaptic vesicle budding from endosome (4); endosomal transport (274); cytosolic transport (128); cytoskeleton-dependent intracellular transport (226); intracellular lipid transport (46); synaptic vesicle recycling via endosome (10); endosome to pigment granule transport (10); peroxisomal transport (22); cytosol to endoplasmic reticulum transport (5); nuclear transport (241); Golgi to secretory granule transport (2); COPII-coated vesicle cargo loading (16); receptor-mediated endocytosis involved in cholesterol transport (3); clathrin-dependent synaptic vesicle endocytosis (1); calcium ion import into sarcoplasmic reticulum (3)
